CACNG4 (Homo sapiens): relations recorded in MSigDB transcription factor motif sets

CACNG4 has its expression controlled by MAZ; TCF3; ZBTB18.